Eicosapentaenoic Acid
Homo sapiens, Enrichr library IDG Drug Targets 2022

Set type: protein targets of a drug or compound
Resource: https://drugcentral.org/

Genes (9):
CYP19A1, F3, OXER1, PPARA, PPARD, PPARG, PTGS1, PTGS2, RXRA
